# Marginal B Cell (id:393)

Organism: Homo sapiens
Source: Enrichr library HuBMAP ASCT plus B augmented w RNAseq Coexpression
Set type: marker genes of a cell type
Resource: https://hubmapconsortium.github.io/ccf-asct-reporter/

Genes (99):
ARHGAP30, ARHGAP9, BLK, BTK, BTLA, CCR7, CD19, CD37, CD48, CD52, CD53, CD79A, CD79B, CLEC17A, CYTIP, FCER2, FCRL1, FCRL3, FGD2, FGR, IGHA1, IGHA2, IGHD, IGHG1, IGHG2,
IGHG3, IGHM, IGHV1-69-2, IGHV3-21, IGHV3-23, IGHV3-33, IGHV3-7, IGHV4-34, IGHV4-59, IGHV5-51, IGHV5-78, IGKC, IGKV1-5, IGKV2-30, IGKV3-11, IGKV3-15, IGKV3-20, IGKV4-1, IGLC1, IGLC2, IGLC3, IGLL5, IGLV1-40, IGLV1-44, IGLV1-47,
IGLV2-11, IGLV2-14, IGLV2-8, IGLV3-1, IGLV3-19, IGLV3-21, IGLV6-57, IL2RG, IRF4, ITGAL, JAML, JCHAIN, LILRA4, LILRB1, LILRB2, LTB, LY86, MAP4K1, MS4A1, MYO1G, NAPSB, NCF1, NCF1B, NCF1C, NCF4,
P2RY10, PAX5, PLEK, PNOC, PTPRC, PTPRCAP, RASAL3, S1PR4, SASH3, SELL, SIT1, SLAMF1, SLAMF6, SNX20, STAP1, TAGAP, TBC1D10C, TBX21, TCL1A, TLR10, TRAF3IP3, VNN2, WAS, WDFY4
